# ZNF268 (zinc finger protein 268)

Organism: Homo sapiens
Source: ChEA3 tissue library, circulatory
Content: genes co-expressed with the factor in samples of this tissue

Co-expressed genes (300):
SPATA17, AC000367.1, PCDHB1, MEFV, ZBTB8B, ZNF284, TRIM72, RIC8B, KCNG4, CNR2, CHST5, PXYLP1, AC002429.5, ANKS1B, VDAC1P8, SLC25A45, SCYL3, PHACTR3, THRB, ADD2, RP11-15G8.1, KB-1980E6.2, RP11-484L7.1, GSTO2, ZNF333,
PAN3, ST8SIA1, TTC22, DCLRE1C, FFAR2, CDKL1, MTHFD2P1, MACC1, TMEM68, ARHGEF26, ZNF99, CNDP1, CCNB3P1, GAN, MARCHF6, PATJ, MTR, SENP7, CTD-2521M24.4, ZNF121, CFAP251, GPR157, IBA57, PER2, CNEP1R1,
PPIL6, PDZD7, PLD5, RP13-93L13.2, CEP43, RP11-617J18.1, MARVELD3, LDLRAD1, AMER3, ACVR2B, SLC35F1, GCNT3, RP11-113I24.1, AC013474.4, EFCAB11, BCL2L14, LIN52, LLNLF-187D8.1, BTN3A2, CTC-479C5.12, KLRK1, DCD, RP5-1198O20.5, ZNF462, CRIPT,
UNGP1, RP11-629F19.1, HNF4A, AICDA, FAM76A, ABHD1, RP1-296G17.3, CRPPA, MIX23, SIX3, DDX25, IQCN, HOMER2, RIPPLY3, RP11-503N18.5, MYO15A, SLC3A1, SLITRK2, PCNX2, ZNF688, ELAVL3, C1orf167, LYPD5, OR51E2, FAM186A,
MYO3B, BCL11A, GBP1P1, APOOL, UBTFL11, SLC25A48, CICP27, GEMIN6, ONECUT3, CIROZ, FZD5, LCMT2, CRB1, RP11-492D6.3, CTD-2369P2.10, OR9Q1, PDGFA, CADM1, SENP5, EEF1A1P31, GGT6, AC006509.7, RP5-928E24.4, RP11-154D6.2, GJD2,
LYPD4, ITPRIPL1, SLC60A2P1, FAM124A, ZNF280B, LGI1, MOGAT3, BCDIN3D, Z97634.3, KCNJ14, CELF5, POU2F3, SYT12, ADAM29, HMGN2P17, SLC36A2, CCDC158, PLAG1, NMD3, ARID3A, CTSW, GRM3, STK31, ZNF114, CYP3A5,
MIXL1, SYT14, LILRA5, RP11-354K4.1, PHACTR1, LRRC4C, TAT, TCF24, KLHL35, RP11-480I12.9, ABC13-47656900H15.1, TTC39C, ARX, UBTFL9, G6PC2, KCNT1, PCDHA5, CNOT7, METTL2A, EIF5AP2, RPSAP36, ARHGAP44, CPEB1, CEACAM8, SLC7A9,
BICDL2, SLC17A8, CEPT1, AC091493.1, IGHVII-20-3, CYP1A2, NOG, HTATSF1P1, PAQR8, WDR36, AC073055.2, C10orf67, ZBTB8A, RAD52, RPS13P2, TPM4P1, LRRC19, GPR35, KAT7, CCDC170, TLR10, PNPLA1, GCM1, NEK8, AC004386.4,
PLEKHS1, EIF3EP2, ANKRD36BP1, IFNL3P1, ADGRD2, EYA1, DCAF4L1, DLX6, ALG14, TTPA, ABC7-42418200C9.1, RP11-358L22.2, RP11-401N16.2, ECT2L, RP11-209M4.1, OPRK1, SKIDA1, PPM1N, TBR1, ZNF385C, CDHR4, AC013470.8, PGBD5, CACNA1E, KLLN,
ZNF835, EIF4E, CHDH, BACH2, DPP6, KLK11, ASB8, MS4A10, NPAS3, RP1-190J20.2, PLA2G4D, GSDMA, FUT2BP, TTLL2, KLHDC7A, CCT6B, SULT1A1, ZC3HAV1, SOX11, ASIC2, RPS3AP46, SOCS2, KLHL34, FEM1A, GRIN2A,
CAPN12, RP11-34P1.1, LUZP2, MINAR2, RAP2C, NAALADL2, ETFBKMT, IZUMO1, ZDHHC8BP, KCNH6, PSPN, PAQR7, TBX6, INPP5F, CTB-159G17.3, FAR2P1, RPS6KA6, RP11-687F6.4, C12orf60, ARF6, RP5-994D16.11, RP11-10O17.1, ADH6, RIC3, CNNM2,
SLC30A7, TBXA2R, C2orf68, FAM110D, OR7E162P, RP11-231P20.2, METTL16, RAB12, ZNF662, ANKS4B, POTEI, MLLT3, SPX, CEACAM22P, LRTM1, CRIPTO3, SLC24A2, CA6, RP11-382D8.5, RP11-24B13.2, RAPGEF4, OLA1P2, RP11-613H2.2, EFNA5, TMTC3
